glycosaminoglycan biosynthetic process (GO:0006024)
Drosophila melanogaster, FlyEnrichr library GO Biological Process GeneRIF Predicted zscore

Set type: genes predicted for the term from their co-expression with genes already linked to it

Genes (119):
- fwe (flower)
- 5-HT1A (5-hydroxytryptamine (serotonin) receptor 1A)
- Dop1R1 (Dopamine 1-like receptor 1)
- Dap160 (Dynamin associated protein 160)
- Rbp (RIM-binding protein)
- Lis-1 (Lissencephaly-1)
- Actbeta (Activin-beta)
- miple1 (midkine and pleiotrophin 1)
- Syt4 (Synaptotagmin 4)
- Aplip1 (APPL-interacting protein 1)
- jeb (jelly belly)
- Sema2b (Semaphorin 2b)
- sNPF (short neuropeptide F precursor)
- Rbfox1 (RNA-binding Fox protein 1)
- EcR (Ecdysone receptor)
- bun (bunched)
- Dop1R2 (Dopamine 1-like receptor 2)
- inaE (inactivation no afterpotential E)
- Nf1 (Neurofibromin 1)
- pigs (pickled eggs)
- nwk (nervous wreck)
- Pvf3 (PDGF- and VEGF-related factor 3)
- Rh7 (Rhodopsin 7)
- Plc21C (Phospholipase C at 21C)
- Octalpha2R (alpha2-adrenergic-like octopamine receptor)
- Lrp4 (LDL receptor related protein 4)
- Dscam2 (Down syndrome cell adhesion molecule 2)
- Pcf11 (Pcf11 cleavage and polyadenylation factor subunit)
- ctp (cut up)
- Klp64D (Kinesin-like protein at 64D)
- Schip1 (Schwannomin interacting protein 1)
- 14-3-3zeta (14-3-3zeta)
- cmpy (crimpy)
- Nlg3 (Neuroligin 3)
- mei-P26 (meiotic P26)
- robo1 (roundabout 1)
- futsch (futsch)
- shep (alan shepard)
- CaMKII (Calcium/calmodulin-dependent protein kinase II)
- Fak (Focal adhesion kinase)
- hook (hook)
- TkR86C (Tachykinin-like receptor at 86C)
- unc-13 (unc-13)
- pum (pumilio)
- side (sidestep)
- aPKC (atypical protein kinase C)
- trio (trio)
- DIP2 (DISCO Interacting Protein 2)
- S6kII (Ribosomal protein S6 kinase II)
- Syt1 (Synaptotagmin 1)
- Galphao (G protein alpha subunit o)
- CRMP (Collapsin Response Mediator Protein)
- Gprk2 (G protein-coupled receptor kinase 2)
- Dscam1 (Down syndrome cell adhesion molecule 1)
- Ten-a (Tenascin accessory)
- Lrrk (Leucine-rich repeat kinase)
- Zyx (Zyxin)
- eIF4EHP (eukaryotic translation initiation factor 4E homologous protein)
- beat-Ia (beaten path Ia)
- Ace (Acetylcholine esterase)
- RhoGAPp190 (Rho GTPase activating protein p190)
- Mkp3 (Mitogen-activated protein kinase phosphatase 3)
- rut (rutabaga)
- 2mit (2mit)
- Synj (Synaptojanin)
- Gfrl (Glial cell line-derived neurotrophic family receptor-like)
- 5-HT2B (5-hydroxytryptamine (serotonin) receptor 2B)
- Appl (beta amyloid protein precursor-like)
- wnd (wallenda)
- unc-5 (unc-5)
- Nlg2 (Neuroligin 2)
- chn (charlatan)
- bchs (blue cheese)
- Sik2 (Salt-inducible kinase 2)
- Eip75B (Ecdysone-induced protein 75B)
- cpx (complexin)
- CASK (CASK)
- unc-104 (uncoordinated-104)
- Vha100-1 (Vacuolar H[+] ATPase 100kD subunit 1)
- mGluR (metabotropic Glutamate Receptor)
- Pur-alpha (Purine-rich binding protein-alpha)
- Alk (Anaplastic lymphoma kinase)
- Oamb (Octopamine receptor in mushroom bodies)
- emc (extra macrochaetae)
- Syn (Synapsin)
- tow (target of wingless)
- Ten-m (Tenascin major)
- elav (embryonic lethal abnormal vision)
- alphaSnap (alpha Soluble NSF attachment protein)
- Ggamma1 (G protein gamma subunit 1)
- AGO1 (Argonaute-1)
- brp (bruchpilot)
- fru (fruitless)
- Mkk4 (MAP kinase kinase 4)
- comt (comatose)
- shi (shibire)
- TBPH (TAR DNA-binding protein-43 homolog)
- pan (pangolin)
- Snap25 (Synaptosomal-associated protein 25kDa)
- Nep3 (Neprilysin 3)
- Lar (Leukocyte-antigen-related-like)
- Nrx-1 (Neurexin 1)
- mle (maleless)
- Rop (Ras opposite)
- Pka-C1 (Protein kinase, cAMP-dependent, catalytic subunit 1)
- Eph (Eph receptor tyrosine kinase)
- RabX4 (RabX4)
- toy (twin of eyeless)
- wdb (widerborst)
- ey (eyeless)
- nSyb (neuronal Synaptobrevin)
- Cadps (Calcium-dependent secretion activator)
- dlg1 (discs large 1)
- fred (friend of echinoid)
- tara (taranis)
- Sema1a (Semaphorin 1a)
- Rab3 (Rab3)
- Shal (Shaker cognate l)
- ths (thisbe)
